microRNA set: neuropilin binding (GO:0038191)
Species: Mus musculus
Database: miEAA, GO Annotations indirect mature

microRNAs (23):
mmu-miR-106a-5p mmu-miR-124-3p mmu-miR-126a-3p mmu-miR-146a-5p mmu-miR-150-5p mmu-miR-15a-5p mmu-miR-16-5p mmu-miR-17-3p mmu-miR-17-5p mmu-miR-20a-5p mmu-miR-20b-5p mmu-miR-24-3p mmu-miR-29b-3p mmu-miR-324-3p mmu-miR-329-3p mmu-miR-340-5p mmu-miR-362-3p mmu-miR-381-3p mmu-miR-466f-3p mmu-miR-466i-3p mmu-miR-499-5p mmu-miR-539-3p mmu-miR-93-5p
